Organism: Homo sapiens
Source: Harmonizome dataset MW Enzyme Metabolite Associations
Set type: metabolite
Association: protein-metabolite associations from low-throughput or high-throughput metabolomics studies
Measurement: association by data aggregation

Genes (15):
COMT UGT1A10 UGT1A4 UGT1A6 UGT1A7 UGT1A8 UGT1A9 UGT2A1 UGT2A2 UGT2B10 UGT2B15 UGT2B17 UGT2B28 UGT2B4 UGT2B7

Gene list: 2-Methoxy-17beta-estradiol
Link: https://www.kegg.jp/entry/C05302
